Organism: Homo sapiens
Source: miEAA, miRTarBase mature

microRNAs (37):
- hsa-miR-106a-5p
- hsa-miR-106b-5p
- hsa-miR-142-5p
- hsa-miR-17-5p
- hsa-miR-193b-3p
- hsa-miR-20a-5p
- hsa-miR-20b-5p
- hsa-miR-26b-5p
- hsa-miR-302a-3p
- hsa-miR-302b-3p
- hsa-miR-302c-3p
- hsa-miR-302d-3p
- hsa-miR-302e
- hsa-miR-3163
- hsa-miR-3609
- hsa-miR-372-3p
- hsa-miR-373-3p
- hsa-miR-4536-3p
- hsa-miR-455-3p
- hsa-miR-4796-3p
- hsa-miR-512-3p
- hsa-miR-519d-3p
- hsa-miR-520a-3p
- hsa-miR-520b-3p
- hsa-miR-520c-3p
- hsa-miR-520d-3p
- hsa-miR-520d-5p
- hsa-miR-520e-3p
- hsa-miR-524-5p
- hsa-miR-526b-3p
- hsa-miR-548ah-5p
- hsa-miR-5590-3p
- hsa-miR-595
- hsa-miR-6082
- hsa-miR-615-3p
- hsa-miR-8075
- hsa-miR-93-5p

microRNA set: PFKP
